TNFRSF1A (Homo sapiens): relations recorded in curated interaction databases

TNFRSF1A interacts with ACTG1 (IntAct) [PMID 14743216]; ADAM17 (BioGRID) [PMID 17010968]; AFG3L2 (IntAct) [PMID 14743216]; AGFG1 (HPRD) [PMID 16680093]; AKT1 (BioGRID) [PMID 28205554]; ALG3 (BioGRID) [PMID 33961781]; APOA1 (IntAct) [PMID 33845483]; ARFGEF2 (IntAct) [PMID 17276987]; ARHGDIA (BioGRID) [PMID 15659383]; ARRDC3 (BioGRID) [PMID 29416926]; ATAD3A (IntAct) [PMID 14743216]; ATF6 (IntAct/BioGRID) [PMID 21988832]; ATP1A1 (IntAct) [PMID 14743216]; ATP2A2 (IntAct) [PMID 14743216]; ATP5F1A (IntAct) [PMID 14743216]; ATR (IntAct/BioGRID) [PMID 28514442, 33961781]; BABAM2 (BioGRID) [PMID 15465831]; BAG2 (IntAct) [PMID 14743216]; BAG4 (BioGRID/HPRD) [PMID 9915703, 10634209, 11909948, 12748303]; BCL10 (BioGRID) [PMID 10400625]; BID (BioGRID) [PMID 15659383]; BIRC2 (IntAct/BioGRID/HPRD) [PMID 8943045, 12887920, 18022363, 19815541, 20547836, 25681446 and 4 more]; BIRC3 (BioGRID/HPRD) [PMID 12887920, 18939944, 19815541, 30420664]; C1QBP (IntAct) [PMID 14743216]; CAD (IntAct) [PMID 14743216].
TNFRSF1A interacts with CALM2 (IntAct) [PMID 14743216]; CANX (IntAct) [PMID 14743216]; CASP10 (BioGRID/HPRD) [PMID 9045686, 11098060, 15659383]; CASP2 (BioGRID) [PMID 8985253]; CASP7 (IntAct/BioGRID/HPRD) [PMID 11755217, 21157428]; CASP8 (IntAct/BioGRID/HPRD) [PMID 12887920, 15659383, 21157428, 21741934]; CAV1 (BioGRID) [PMID 11112773, 12753742]; CBL (BioGRID) [PMID 15707590]; CCND2 (BioGRID) [PMID 28205554]; CDC6 (IntAct/BioGRID) [PMID 28514442, 33961781]; CDIPT (IntAct) [PMID 14743216]; CDK6 (BioGRID) [PMID 28205554]; CDKN2B (BioGRID) [PMID 28205554]; CEP78 (BioGRID) [PMID 33961781]; CHUK (BioGRID/HPRD) [PMID 10755617, 18949366, 19150425, 21724995, 30420664]; CLIP3 (BioGRID) [PMID 22297296]; CLTC (IntAct) [PMID 14743216]; CLTCL1 (IntAct) [PMID 14743216]; CRADD (BioGRID) [PMID 8985253]; CSNK1A1 (IntAct) [PMID 18067272]; CSNK1A1L (BioGRID) [PMID 8051045]; CSNK1E (IntAct/BioGRID) [PMID 28514442, 33961781]; CYBA (IntAct/DIP/BioGRID) [PMID 19641494]; CYBB (IntAct/DIP/BioGRID) [PMID 19641494]; CYLD (BioGRID) [PMID 24098568, 27552911, 27591049, 30420664].
TNFRSF1A interacts with DAB2IP (BioGRID) [PMID 15310755]; DAPK1 (BioGRID/HPRD) [PMID 12911633]; DAXX (BioGRID) [PMID 9215629]; DDOST (IntAct) [PMID 14743216]; DHRS7 (IntAct/BioGRID) [PMID 28514442, 33961781]; DNAJA1 (IntAct) [PMID 14743216]; DNAJA3 (IntAct) [PMID 14743216]; DNAJB12 (IntAct) [PMID 14743216]; DOLK (IntAct/BioGRID) [PMID 28514442, 33961781]; DPH1 (IntAct/BioGRID) [PMID 28514442, 33961781]; EED (DIP) [PMID 20080539]; EGFR (IntAct/BioGRID) [PMID 24658140, 25402006, 31980649]; ELAVL1 (BioGRID) [PMID 19322201]; EPPK1 (IntAct) [PMID 14743216]; ERAP1 (BIND/IntAct/HPRD) [PMID 12189246]; ERLEC1 (IntAct) [PMID 14743216]; ERN1 (HPRD) [PMID 16680093]; EZR (BioGRID) [PMID 15659383]; FADD (IntAct/DIP/BioGRID/HPRD) [PMID 8565075, 9045686, 9129204, 11035039, 12887920, 15659383 and 2 more]; FANCD2 (IntAct/DIP/BioGRID/HPRD) [PMID 14743216]; FANCI (IntAct) [PMID 14743216]; FAS (BioGRID) [PMID 15659383]; FASLG (BioGRID) [PMID 12753742, 15659383]; FBXO11 (IntAct/BioGRID) [PMID 28514442, 33961781]; FGFR1OP2 (IntAct/BioGRID) [PMID 28514442, 33961781].
TNFRSF1A interacts with FHIP1A (BioGRID) [PMID 34882091]; FIRRM (IntAct/BioGRID) [PMID 28514442, 33961781]; FOXK1 (IntAct/BioGRID) [PMID 28514442, 33961781]; FOXK2 (IntAct/BioGRID) [PMID 28514442, 33961781]; FYN (BioGRID) [PMID 12753742]; GCN1 (IntAct) [PMID 14743216]; GPR50 (IntAct/BioGRID) [PMID 28514442]; GPRC5B (IntAct/BioGRID) [PMID 28514442, 33961781]; GPRC5C (IntAct/BioGRID) [PMID 28514442, 33961781]; GRB2 (BioGRID/HPRD) [PMID 10359574, 19289468]; GRK6 (IntAct/BioGRID) [PMID 28514442, 33961781]; GRN (IntAct) [PMID 24070898]; GYS2 (BioGRID) [PMID 21988832]; H2AC4 (IntAct) [PMID 14743216]; H2AC8 (IntAct) [PMID 14743216]; H2BC3 (IntAct) [PMID 14743216]; H3-4 (IntAct) [PMID 14743216]; H4C1 (IntAct) [PMID 14743216]; H4C11 (IntAct) [PMID 14743216]; H4C12 (IntAct) [PMID 14743216]; H4C13 (IntAct) [PMID 14743216]; H4C14 (IntAct) [PMID 14743216]; H4C15 (IntAct) [PMID 14743216]; H4C16 (IntAct) [PMID 14743216]; H4C2 (IntAct) [PMID 14743216].
TNFRSF1A interacts with H4C3 (IntAct) [PMID 14743216]; H4C4 (IntAct) [PMID 14743216]; H4C5 (IntAct) [PMID 14743216]; H4C6 (IntAct) [PMID 14743216]; H4C8 (IntAct) [PMID 14743216]; H4C9 (IntAct) [PMID 14743216]; HADHA (IntAct) [PMID 14743216]; HAX1 (IntAct) [PMID 14743216]; HNRNPD (IntAct/BioGRID) [PMID 26496610]; HRG (BioGRID) [PMID 21988832]; HSP90AA1 (HPRD) [PMID 7876093, 10744744]; HSPA1L (IntAct) [PMID 14743216]; HSPA5 (IntAct) [PMID 14743216]; HSPA6 (IntAct) [PMID 14743216]; HSPA8 (IntAct/BioGRID) [PMID 11909948, 14743216]; HSPA9 (IntAct) [PMID 14743216]; HTRA2 (BioGRID) [PMID 30420664]; IKBKB (IntAct/BioGRID/HPRD) [PMID 10755617, 11002417, 11821416, 18949366, 19150425, 21119000 and 6 more]; IKBKE (BioGRID) [PMID 30420664]; IKBKG (IntAct/BioGRID/HPRD) [PMID 10755617, 19150425, 27552911, 30420664, 30561431]; INPP5D (IntAct) [PMID 11786908]; INTS14 (IntAct/BioGRID) [PMID 26496610]; IPO8 (IntAct) [PMID 14743216]; ITCH (BioGRID) [PMID 32690868]; JAK1 (BioGRID/HPRD) [PMID 9510175, 11801527].
TNFRSF1A interacts with JAK2 (BioGRID/HPRD) [PMID 9510175, 18606683]; JPH1 (IntAct/BioGRID) [PMID 28514442, 33961781]; KHDRBS1 (BioGRID) [PMID 18606683]; KHNYN (IntAct/BioGRID) [PMID 28514442, 33961781]; KIDINS220 (IntAct/BioGRID) [PMID 28514442, 33961781]; KIF14 (IntAct/BioGRID) [PMID 28514442, 33961781]; KIF2C (IntAct/BioGRID) [PMID 28514442, 33961781]; LILRA2 (HPRD) [PMID 12887920]; LMBR1 (IntAct/BioGRID) [PMID 28514442]; LRRC59 (IntAct) [PMID 14743216]; LTA (BIND/DIP/BioGRID/HPRD) [PMID 1310388, 2170974, 8182064, 8288897, 8381494, 8387891]; LTB (BioGRID/HPRD) [PMID 7995952]; MADD (BioGRID/HPRD) [PMID 9115275]; MAGEH1 (BioGRID) [PMID 21418516]; MAP3K7 (BioGRID) [PMID 16115877, 16260783, 18037881, 18949366, 21331078, 30420664]; MAPK1 (BioGRID/HPRD) [PMID 11606045, 19850087]; MAPK8 (BioGRID) [PMID 15659383]; MCRS1 (IntAct/BioGRID) [PMID 28514442, 33961781]; MEX3C (BioGRID) [PMID 36112698]; MFSD5 (IntAct/BioGRID) [PMID 28514442, 33961781]; MOAP1 (BIND/HPRD) [PMID 15949439]; MOB4 (IntAct/BioGRID) [PMID 28514442, 33961781]; MON2 (IntAct) [PMID 14743216]; MSN (BioGRID) [PMID 15659383]; MUC1 (BioGRID) [PMID 18037881].
TNFRSF1A interacts with MYH10 (IntAct) [PMID 14743216]; MYH9 (IntAct) [PMID 14743216]; MYL12A (IntAct) [PMID 14743216]; MYL6 (IntAct) [PMID 14743216]; MYO6 (IntAct) [PMID 14743216]; MYOC (BioGRID/HPRD) [PMID 16289162]; NAP1L1 (IntAct) [PMID 14743216]; NFKBIL1 (IntAct/BioGRID) [PMID 28514442, 33961781]; NOX1 (IntAct/DIP/BioGRID) [PMID 19641494]; NSMAF (BIND/IntAct/BioGRID/HPRD) [PMID 8808629, 10187805, 12391233, 17599063]; OPTN (BioGRID) [PMID 22675546]; OTUD7B (BioGRID) [PMID 18178551, 28817177]; PFKL (IntAct) [PMID 14743216]; PHAX (IntAct/BioGRID) [PMID 26496610]; PIK3CA (BioGRID) [PMID 15707590]; PIK3R1 (BioGRID) [PMID 18606683]; PIP4K2B (BioGRID/HPRD) [PMID 9038203]; PIP4K2C (IntAct/BioGRID) [PMID 28514442, 33961781]; PPP1CA (BioGRID) [PMID 18949366]; PRDX3 (IntAct/BioGRID) [PMID 21988832]; PRELID1 (IntAct/BioGRID) [PMID 28514442]; PRKAR2B (IntAct) [PMID 18625701]; PRKCB (BioGRID) [PMID 11078718]; PRKCD (BioGRID) [PMID 11078718, 19150425]; PRKDC (IntAct) [PMID 14743216].
TNFRSF1A interacts with PSMD2 (BioGRID/HPRD) [PMID 7601280, 9126987]; PTK2 (HPRD) [PMID 12748169]; PTPN11 (IntAct/HPRD) [PMID 11786908]; PTPN6 (IntAct/HPRD) [PMID 11786908]; RABGEF1 (IntAct/BioGRID) [PMID 28514442, 33961781]; RAC1 (IntAct/DIP/BioGRID) [PMID 19641494]; RACK1 (BIND/DIP/HPRD) [PMID 12391233, 20080539]; RALBP1 (BIND) [PMID 15247912]; RARS1 (IntAct) [PMID 14743216]; RASSF1 (BIND/HPRD) [PMID 15949439]; RASSF5 (BioGRID) [PMID 32690868]; RBCK1 (DIP/BioGRID) [PMID 23955153, 27552911, 30420664, 34839354]; RCN2 (IntAct) [PMID 14743216]; RFK (IntAct/DIP/BioGRID) [PMID 19641494]; RHOA (BioGRID) [PMID 15659383]; RHOC (BioGRID) [PMID 31871319]; RIPK1 (IntAct/DIP/BioGRID/HPRD) [PMID 7538908, 8612133, 8985253, 10744744, 10755617, 11002422 and 47 more]; RIPK2 (BioGRID/HPRD) [PMID 9642260]; RIPK3 (BioGRID/HPRD) [PMID 10339433]; RNF138 (IntAct/BioGRID) [PMID 28514442, 33961781]; RNF31 (DIP/BioGRID) [PMID 23955153, 26670046, 27552911, 27591049, 30420664]; RNF8 (BioGRID) [PMID 24980434]; RPL23 (IntAct) [PMID 14743216]; RPS16 (IntAct) [PMID 14743216]; RPS27 (IntAct) [PMID 14743216].
TNFRSF1A interacts with RPS27A (IntAct) [PMID 14743216]; RPS3 (IntAct) [PMID 14743216]; RRP12 (IntAct/BioGRID) [PMID 28514442, 33961781]; RUVBL1 (IntAct) [PMID 14743216]; SCAI (IntAct/BioGRID) [PMID 28514442, 33961781]; SEC61A1 (IntAct) [PMID 14743216]; SEL1L (IntAct) [PMID 14743216]; SGTA (BioGRID) [PMID 21988832]; SH3KBP1 (BioGRID) [PMID 15707590]; SHARPIN (DIP/BioGRID) [PMID 23746843, 23955153, 27552911, 30420664]; SIKE1 (IntAct/BioGRID) [PMID 28514442, 33961781]; SLC1A5 (IntAct) [PMID 14743216]; SLC25A3 (IntAct) [PMID 14743216]; SLC25A5 (IntAct) [PMID 14743216]; SLC25A6 (IntAct) [PMID 14743216]; SLC39A1 (IntAct/BioGRID) [PMID 28514442, 33961781]; SLMAP (IntAct/BioGRID) [PMID 28514442, 33961781]; SMPD1 (IntAct) [PMID 21157428]; SMPD3 (DIP) [PMID 20080539]; SOS1 (BioGRID) [PMID 10359574, 19289468]; SPATA2 (BioGRID) [PMID 27307491, 30420664]; SRC (BioGRID) [PMID 9237663, 15707590, 18606683]; SSR4 (IntAct) [PMID 14743216]; STAMBP (BioGRID) [PMID 24980434]; STAT1 (BioGRID/HPRD) [PMID 10848577].
TNFRSF1A interacts with STK11 (BioGRID) [PMID 28205554]; STRIP1 (IntAct/BioGRID) [PMID 28514442, 33961781]; STRN (IntAct/BioGRID) [PMID 28514442, 33961781]; STRN3 (IntAct/BioGRID) [PMID 28514442, 33961781]; STRN4 (IntAct/BioGRID) [PMID 28514442, 33961781]; SULF2 (IntAct) [PMID 36068294]; SUMO1 (BIND/BioGRID/HPRD) [PMID 8906799, 10187798]; SYK (BioGRID/HPRD) [PMID 15240695, 16291755, 26212014]; SYNCRIP (IntAct/BioGRID) [PMID 26496610]; TAB2 (BioGRID) [PMID 30420664]; TANK (BioGRID) [PMID 30420664]; TBC1D15 (IntAct/BioGRID) [PMID 28514442, 33961781]; TBK1 (BioGRID) [PMID 30420664]; TGOLN2 (BioGRID) [PMID 35696571]; THADA (IntAct/BioGRID) [PMID 28514442, 33961781]; TIMM50 (IntAct) [PMID 14743216]; TMC8 (BioGRID) [PMID 23429285]; TNF (BIND/IntAct/DIP/BioGRID/HPRD) [PMID 1310388, 2158863, 2170559, 2170974, 2848815, 3034874 and 44 more]; TNFAIP3 (IntAct/BioGRID) [PMID 20448643, 24098568, 26802121, 30420664, 30561431, 31406107 and 1 more]; TNFRSF10B (BioGRID) [PMID 15659383]; TNFRSF1B (BioGRID) [PMID 19287455, 36185580]; TNFRSF25 (HPRD) [PMID 8934525]; TNFSF13 (BioGRID/HPRD) [PMID 10706119]; TNIP1 (IntAct/BioGRID) [PMID 30420664, 30561431]; TNIP2 (IntAct/BioGRID) [PMID 30420664, 30561431].
TNFRSF1A interacts with TNPO3 (IntAct/BioGRID) [PMID 28514442, 33961781]; TPCN1 (IntAct/BioGRID) [PMID 28514442, 33961781]; TRADD (BIND/IntAct/DIP/BioGRID/HPRD) [PMID 7758105, 8565075, 8612133, 8621670, 8791485, 8943045 and 37 more]; TRAF1 (BioGRID/HPRD) [PMID 7859281, 8565075, 19287455]; TRAF2 (IntAct/DIP/BioGRID/HPRD) [PMID 8565075, 8612133, 8943045, 11112773, 11821416, 12887920 and 23 more]; TRAF3 (BioGRID) [PMID 7859281]; TRAF6 (BioGRID) [PMID 24758719]; TRAP1 (DIP/BioGRID/HPRD) [PMID 7876093]; TRIM25 (BioGRID) [PMID 29117863]; TRPC1 (BioGRID) [PMID 20458742]; TRPC4 (BioGRID) [PMID 20458742]; TRPC4AP (BioGRID/HPRD) [PMID 14585990, 20458742]; TRPC5 (BioGRID) [PMID 20458742]; TTYH3 (IntAct/BioGRID) [PMID 28514442, 33961781]; TUBA3C (IntAct) [PMID 14743216]; TUBA3D (IntAct) [PMID 14743216]; TUBB (IntAct) [PMID 14743216]; TUBB2B (IntAct) [PMID 14743216]; TUBB4A (IntAct) [PMID 14743216]; TUBB6 (IntAct) [PMID 14743216]; UBA52 (IntAct) [PMID 14743216]; UBB (IntAct/BioGRID) [PMID 14743216, 28514442, 33961781]; UBC (BioGRID) [PMID 27552911]; UBE2I (BioGRID/HPRD) [PMID 9563508]; UBQLN1 (BioGRID) [PMID 21988832].
TNFRSF1A interacts with UCHL1 (BioGRID) [PMID 24980434]; USP2 (BioGRID) [PMID 22179575]; USP4 (BioGRID) [PMID 21331078]; UTP15 (IntAct/BioGRID) [PMID 28514442, 33961781]; UTP20 (IntAct/BioGRID) [PMID 28514442, 33961781]; UTP6 (IntAct/BioGRID) [PMID 28514442, 33961781]; VANGL1 (IntAct/BioGRID) [PMID 28514442, 33961781]; VANGL2 (IntAct/BioGRID) [PMID 28514442, 33961781]; XPOT (IntAct) [PMID 14743216]; XPR1 (IntAct/BioGRID) [PMID 28514442, 33961781]; ZNF101 (IntAct/BioGRID) [PMID 28514442, 33961781]; ZNF770 (BioGRID) [PMID 33961781]; ZNF865 (IntAct/BioGRID) [PMID 28514442, 33961781].
TNFRSF1A is in a complex with BIRC2 (CORUM) [PMID 8943045]; BIRC3 (CORUM) [PMID 20005846]; CHUK (CORUM) [PMID 20005846]; IKBKB (CORUM) [PMID 20005846]; IKBKG (CORUM) [PMID 20005846]; MAP3K7 (CORUM) [PMID 20005846]; RBCK1 (CORUM) [PMID 20005846]; RIPK1 (CORUM) [PMID 8612133, 20005846]; RNF31 (CORUM) [PMID 20005846]; TAB1 (CORUM) [PMID 20005846]; TAB2 (CORUM) [PMID 20005846]; TNF (CORUM) [PMID 8612133, 16537970, 20005846]; TNIP1 (CORUM) [PMID 20005846]; TRADD (CORUM) [PMID 8612133, 8943045, 16537970, 20005846]; TRAF2 (CORUM) [PMID 8612133, 8943045, 20005846].